HP_DELAYED_ERUPTION_OF_PERMANENT_TEETH
Homo sapiens, MSigDB 2026.2.Hs, Human Phenotype Ontology

Delayed eruption of permanent teeth. Delayed tooth eruption affecting the secondary dentition. [https://orcid.org/0000-0002-9338-3017]

Exact source: HP:0000696

Members (36):
- EDA (ectodysplasin A)
- SLC37A4 (solute carrier family 37 member 4)
- TONSL (tonsoku like, DNA repair protein)
- NSD1 (nuclear receptor binding SET domain protein 1)
- ATP6V1B2 (ATPase H+ transporting V1 subunit B2)
- ADAMTSL1 (ADAMTS like 1)
- LRP6 (LDL receptor related protein 6)
- CTSK (cathepsin K)
- TEKT3 (tektin 3)
- SFRP4 (secreted frizzled related protein 4)
- TGFA (transforming growth factor alpha)
- IKBKG (inhibitor of nuclear factor kappa B kinase regulatory subunit gamma)
- ANKH (ANKH inorganic pyrophosphate transport regulator)
- SUMO1 (small ubiquitin like modifier 1)
- SOX4 (SRY-box transcription factor 4)
- PIGF (phosphatidylinositol glycan anchor biosynthesis class F)
- MIA3 (MIA SH3 domain ER export factor 3)
- IRF6 (interferon regulatory factor 6)
- TBC1D24 (TBC1 domain family member 24)
- WNT10A (Wnt family member 10A)
- EDARADD (EDAR associated via death domain)
- ROR2 (ROR family WNT receptor 2)
- RUNX2 (RUNX family transcription factor 2)
- FAM20A (FAM20A golgi associated secretory pathway pseudokinase)
- FGFR1 (fibroblast growth factor receptor 1)
- GREM2 (gremlin 2, DAN family BMP antagonist)
- MAU2 (MAU2 sister chromatid cohesion factor)
- KCNJ2 (potassium inwardly rectifying channel subfamily J member 2)
- NPHS1 (NPHS1 adhesion molecule, nephrin)
- APC2 (APC regulator of Wnt signaling pathway 2)
- PAX9 (paired box 9)
- WNT10B (Wnt family member 10B)
- RECQL (RecQ like helicase)
- GJA1 (gap junction protein alpha 1)
- MSX1 (msh homeobox 1)
- SMARCB1 (SWI/SNF related BAF chromatin remodeling complex subunit B1)
